# flavones

Organism: Homo sapiens
Source: Harmonizome dataset GeneRIF Biological Term Annotations
Set type: biological term
Association: gene-biological term associations from literature-supported statements describing functions of genes
Measurement: association by literature curation

A member of the class of flavonoid with a 2-aryl-1-benzopyran-4-one (2-arylchromen-4-one) skeleton and its substituted derivatives. (Chemical Entities of Biological Interest Ontology, CHEBI_24043)

Genes (8):
- IL4R (interleukin 4 receptor)
- JAK3 (Janus kinase 3)
- MCL1 (MCL1 apoptosis regulator, BCL2 family member)
- SLC2A1 (solute carrier family 2 member 1)
- SLCO2B1 (solute carrier organic anion transporter family member 2B1)
- STAT6 (signal transducer and activator of transcription 6)
- TNKS (tankyrase)
- TNKS2 (tankyrase 2)
